Organism: Homo sapiens
Source: ChEA3 tissue library, liver
Content: genes co-expressed with the factor in samples of this tissue

Co-expressed genes (300):
POLR2J3, TRMT10B, SLC35E3, ZNF16, RP11-307A17.2, ELMOD3, ZNF506, TBP, AP006285.1, AP006285.2, ZNF250, WDR31, ZNF8, ZKSCAN3, DDX50P1, ZNF554, RNFT2, MORN3, DALRD3, ELOCP33, TSLIG3C, CYB5R5, ZNF791, MTRFR, RP11-648O15.1,
ZBTB3, RPS6KA5, MAPKAPK5, AC016712.1, GABPB2, MRPS17P1, ZNF793, ZNF101, CCDC122, ATXN2, STAG3L3, PAAF1, C2orf81, TCF23, SLC52A1, WDR83, POLR2J2, ZBTB8B, AC074019.2, DRAXIN, ZNF623, ASTN2, ZNF169, ZNF568, IZUMO1,
TMEM68, TMEM116, AL049794.1, HAP1, HAUS3, OR7D2, ZNF716, NSMCE2, ZNF26, COMMD5, ZNF382, ZNF766, ZNF99, LINC02210, WDR73, PGAP2, RP11-791G16.2, RASEF, SHARPIN, NANOG, ORC4, ZC3H12D, OPHN1, PCSK7, RAD51D,
ZNF829, ZNF556, CIMIP5, ZNF439, REXO1L1P, TSPAN10, ZNF480, ADGRD2, MCF2L2, SPINK9, ZNF567, RPS20P22, ZNF726, RP11-124D2.7, RP11-570L14.1, MSH5, POU5F1B, CRYBB2P1, CHST12, TMEM236, BCAS4, CSPG4P12, TSEN2, TERB1, RP11-157K17.5,
MGAT4C, RBM28, RP11-804M7.1, INTU, SPDYE16, HINFP, ZNF397, RP11-390M11.1, TTLL3, IGHVII-30-43, ZNF713, AC004813.1, RP11-586D19.1, PDZD7, TCEANC2, AC073065.3, PPP5D1P, FAM227A, TNFRSF9, HTR1DP1, ATP9B, POLN, RP11-270M14.1, COA1, ZDHHC24,
DIABLO, TSSC2, FSIP2, NEK5, ZNF789, PRR3, CDHR4, NOS2P3, AC010287.1, ZNF431, YWHAQP5, CTB-134H23.3, GUSBP3, HYPK, ANKRD36, ADAMTSL3, P2RX5-TAX1BP3, RPL32P3, ZNF843, NME6, FAM228B, BNIP3P28, DISP2, ACOT11, RPL5P4,
COPS5, ZNF665, NOPCHAP1, SUGP1, WFDC1, RP11-597D13.7, ANKMY1, SFSWAP, RP11-365F18.3, NPFFR1, TBC1D8B, LBHD1, COG2, ATXN3, SAG, NSRP1, VPS28, SPC25, KPNA5, OR4A14P, PCDH11X, RP11-114M5.1, ATP1A4, RPS23P6, BORCS8,
KCNA7, SERF1A, SPEF2, MIPOL1, MAB21L3, ZFTRAF1, ZSCAN30, ZNF394, MPV17, PGM5P2, RILPL1, HMGB1P39, NME7, MDM4, STMND1, KIR3DX1, ZNF492, ZNF347, RUBCN, SLC2A11, RPS15AP10, HRH4, RP11-44D5.1, PXMP4, ZNF283,
ANKRD16, AC017081.1, AC017081.3, NOTO, RPSAP36, SPDYE10, AC009967.3, LRRFIP1P1, AC073551.1, RP4-814D15.2, CCDC142, RP5-1000K24.2, OTUB1, SLC9A4, PCDHA4, ZNF234, PIAS2, ZNF430, ZNF500, ZNF426, INGX, ZNF440, C6orf163, MYL10, GLRA3,
STAG3L2, AL354828.1, NSRP1P1, KIAA1328, ZNF875, OXLD1, CTRC, C4orf36, CMSS1, LA16C-431H6.6, EFHC1, RP11-451H23.1, PNKP, MTND4P30, NEDD4, ZNF91, ZNHIT3, EYS, DYNC2LI1, AC074141.3, ZNF544, RPAP2, ZNF891, RP11-77H9.1, PSPN,
NKTR, CERS5, DPF2, RP11-531F16.3, DFFB, ZNF562, RP11-449H3.3, CRLF3, LRRC57, CCDC30, RP11-483G21.3, PCDHGA8, NOS1, ORC6, ZNF396, RPS6P20, GYG2P1, RP11-229P13.2, ODF2L, ZNF233, AF111168.1, LSM8, IZUMO2, KCNC4, TMEM145,
PIGC, RP11-809N15.3, AC110926.4, RP11-468E2.4, SEC14L6, FLAD1, CEP89, INTS8, HTN1, SHPRH, ZNF850, ZBTB8A, GSTO2, ZC3H8, ZNF200, CCDC144BP, FAM131A, FAM241A, PRORSD1P, ZNF37BP, GK5, CDPF1, AC141586.5, ZNF257, TMEM212

Transcription factor: ZNF7 (zinc finger protein 7)
